abnormal hypoglossal nerve morphology
Rattus norvegicus, Rat Genome Database, Mammalian Phenotype annotations

any structural anomaly of the motor nerve which innervates all the intrinsic and all but one of the extrinsic muscles of the tongue

Identifier: MP:0001076
Synonyms: abnormal CN-XII morphology
Parent terms: is a abnormal cranial nerve morphology

Genes whose perturbation gives this phenotype (1):
- Pax6 (paired box 6): PMID:9247338
